Relations of Homo sapiens H4C7 in curated interaction databases, through Pathway Commons

H4C7 interacts with AGTRAP (IntAct/BioGRID) [PMID 25416956]; ANLN (BioGRID) [PMID 31586073]; APOC1 (IntAct/BioGRID) [PMID 32296183]; CHMP4B (BioGRID) [PMID 31586073]; CIDEB (IntAct/BioGRID) [PMID 32296183]; CIT (BioGRID) [PMID 31586073]; ECT2 (BioGRID) [PMID 31586073]; FGF14 (IntAct/BioGRID) [PMID 32296183]; FKBP7 (IntAct/BioGRID) [PMID 32296183]; H1-4 (IntAct/BioGRID) [PMID 30021884]; H2AZ1 (BioGRID) [PMID 22493515]; H3-7 (BioGRID) [PMID 30021884]; H3C13 (IntAct) [PMID 30021884]; H3C14 (IntAct) [PMID 30021884]; H3C15 (IntAct) [PMID 30021884]; HMGN1 (BioGRID) [PMID 33961781]; KIF20A (BioGRID) [PMID 31586073]; KIF23 (BioGRID) [PMID 31586073]; LMNA (BioGRID) [PMID 22412018]; MAIP1 (IntAct/BioGRID) [PMID 32296183]; MYCN (BioGRID) [PMID 35013218]; PRC1 (BioGRID) [PMID 31586073]; RHBDD2 (IntAct/BioGRID) [PMID 32296183]; TMED8 (IntAct/BioGRID) [PMID 32296183]; VRK1 (BioGRID) [PMID 28927264].